regulation of triglyceride metabolic process
Saccharomyces cerevisiae S288C, Gene Ontology annotations

Any process that modulates the frequency, rate or extent of the chemical reactions and pathways involving triglyceride, any triester of glycerol.

Identifier: GO:0090207
Parent terms: is a regulation of lipid metabolic process
Regulates: regulates triglyceride metabolic process
Child terms with annotated genes: regulation of triglyceride biosynthetic process (1); regulation of triglyceride catabolic process (1); positive regulation of triglyceride metabolic process (2)
Aspect: biological process
Evidence codes: IMP mutant phenotype

Genes annotated directly (1):
- GPT2 (bifunctional glycerol-3-phosphate/glycerone-phosphate O-acyltransferase GPT2): involved in, IMP PMID:31421179

Further genes annotated to more specific terms (2):
CDC28 ESA1
